detection of chemical stimulus involved in sensory perception of taste
Homo sapiens, Gene Ontology annotations

The series of events involved in the perception of taste in which a gustatory chemical stimulus is received and converted into a molecular signal.

Identifier: GO:0050912
Synonyms: perception of taste, detection of chemical stimulus; perception of taste, sensory detection of chemical stimulus; perception of taste, sensory transduction of chemical stimulus; sensory detection of chemical stimulus during perception of taste; sensory detection of taste; sensory transduction of chemical stimulus during perception of taste
Parent terms: is a detection of chemical stimulus involved in sensory perception; part of sensory perception of taste
Child terms with annotated genes: detection of chemical stimulus involved in sensory perception of bitter taste (39); detection of chemical stimulus involved in sensory perception of sour taste (2); detection of chemical stimulus involved in sensory perception of sweet taste (2)
Aspect: biological process
Evidence codes: IEA electronic annotation; ISS sequence or structural similarity

Genes annotated directly (3):
- FFAR4 (free fatty acid receptor 4): involved in, IEA
- PKD2L1 (polycystin 2 like 1, transient receptor potential cation channel): involved in, ISS; IEA
- TAS1R1 (taste 1 receptor member 1): involved in, IEA

Further genes annotated to more specific terms (42):
TAS2R7, RTP3, TAS2R8, PIGR, RTP5, PIP, TAS2R1, TAS2R16, TAS2R38, TAS2R14, TAS2R10, RTP1, TAS2R46, TAS2R39, TAS2R4, TAS2R43, TAS2R13, TAS2R30, TAS2R50, LPO, RTP4, TAS2R33, CST2, TAS2R2, TAS2R3,
TAS2R9, CST4, GNAT1, TAS2R31, TAS2R36, PKD1L3, CST1, TAS1R3, AZGP1, TAS2R20, TAS2R5, RTP2, GNAT2, CA6, TAS2R40, TAS1R2, PLCB2
